Set: ZNF2 human tf ARCHS4 coexpression
Species: Homo sapiens
Database: Enrichr library ARCHS4 TFs Coexp
Set type: genes whose expression correlates most with the named gene across public RNA-seq samples
Resource: http://amp.pharm.mssm.edu/archs4

Genes (299):
EXOSC6, CTD-2521M24.4, MLLT3, DUSP28, UQCRHL, LYRM1, RSKR, ME2, ACER1, KCNG4, ZNF70, RNFT2, RP11-694O4.1, NUGGC, RP11-346I3.2, AMD1P4, ZNF665, AC156455.2, TBC1D24, C2orf81, PRSS40A, ZNF557, LPIN3, MARCHF6, TRAT1,
C12orf60, DNAAF10, RP11-334E6.2, POP5, CTC-281F24.3, LMOD3, WIPF3, STPG1, PAFAH1B2, H4C15, RPL12P21, HSPD1P6, CRX, C2orf68, TTC28, TSLIG1, ZNF835, C5AR2, RP11-566K19.12, KIF6, ZNF99, IFT25, SERTAD4BP, RP11-179A10.2, MRPS17,
BLOC1S3, RP11-10O17.1, PDCD6IPP2, CHST5, MAPDA, MTNR1B, TMED4, ZNF7, NOG, TRIM73, PCDHGA6, ZNF473, ZNF773, POU5F2, CEP126, FOXP1, RPGRIP1, GSTO2, LRRC37BP1, AC110926.4, AP003068.18, PTS, AFG2A, ARHGAP42P4, SNRNP35,
NPFFR1, ASPA, RP1L1, SSTR2, SNX27, ZNF426, ALG14, PRR34, TIMM8AP1, THAP6, LDHBP1, RP1-296G17.3, TBL1XR1, APOOL, PCDHA10, RP11-290O12.1, NHSL1, KB-1980E6.2, IAH1, IFT46, CFAP74, C1orf174, FAM221A, ZNF969P, RAD51C,
NMUR1, MIER1, RAB22A, CEACAM22P, NACA2, RP11-597G23.1, GNAI3, C1orf167, SEC22B, SCAND2P, SIGLEC11, CACUL1, SPRYD4, GEMIN2, CMB9-22P13.1, RP11-805L22.2, TMEM116, AC005752.10, ACTG1P9, DDX50P1, Z97634.3, LLNLF-187D8.1, BBIP1, ZNF677, USHBP1,
TTPAL, AC016712.1, NUDT6, MIDEAS, GTF2H5, VENTX, ZFP82, THAP5, PRXL2C, PCDHA5, SPATA4, HMGB1P41, ZNF713, RP11-24B13.2, HCAR1, FBXO48, RPS6P20, ZBTB8A, RP11-617J18.1, CFAP97D1, FKBP9P1, NCR1, POLN, AC073065.3, YWHAQP5,
PIGP, APOBEC3D, CEP41, CEP43, U2AF1L4, AP4S1, NEK8, MARVELD2, RP5-1000K24.2, SPRYD7, ZNF382, MTHFD2P1, CGRRF1, CHURC1, SLX4IP, SUZ12P1, NUCLEOLINP1, PDE4C, RP4-701O16.5, ZNF568, AP1S3, AP006285.2, PRSS27, SHOX, PHC3,
DAAM1, RP1-130G2.1, TGIF2P1, ZNF793, BMPR1B, ARL17B, RP11-354K4.1, RP11-44D5.1, TRIML2, RO60, ACOXL, TMEM145, RP11-15J10.9, NEUROD1, BNIP3P37, ZNF321P, CIBAR1P2, ACTR3B, ARIH1, MACC1, RIC3, MRLN, MTRES1, IZUMO2, NTNG1,
LYRM4, MARCKSL1P2, ZNF286B, EIF1AD, RP11-154D6.2, ZNF414, RP11-292B8.2, F2RL3, RP11-307A17.2, ZNF726, FOXL2NB, TMEM68, ZNF284, MIXL1, HINFP, ZNG1C, RGS9, C17orf75, ADAM29, CSNK1A1, PRR19, CCL16, CDKL1, ARHGEF26, DNAL1,
ONECUT3, MTND4P30, MRPS23, SLC30A2, MAPK1IP1L, SLC25A5P6, ABC7-42404400C24.1, PSMA3, ZNF419, RP11-358L22.2, RP11-111M22.2, TOR1AIP2, HAP1, LRP2BP, ZBTB8B, C6orf62, RP11-113D6.10, NABP1, DRC8, ZNF716, KCTD19, RP11-15G8.1, PIGB, TSPYL1, RP5-961K14.2,
CPEB1, GFPT1, RAD52, RAB33B, TMEM213, RP11-229P13.2, EFCAB11, EIF4E, PGBD4, AP006285.1, COA8, ZNF891, CNR2, NOVA2, RP11-484L7.1, GAPDHP32, HERC2P4, SAR1A, ACTR3C, EML6, FAM124A, AC111200.2, SLC25A16, SLC25A45, RP11-58E21.1,
MPLKIP, LINC02210, PDZD7, RP11-628J14.1, PCDHB1, CA5A, PLD5, ZNF674, C2orf92, MAS1, ZNF684, HYKK, WDR93, GPLD1, BPNT1, RP11-586D19.1, ETFBKMT, TLCD2, ING3, OTUD6A, HTATSF1P1, DPY19L1P1, MOGAT3, FAM107A
